Gene set: PSMB5
Species: Homo sapiens
Database: Harmonizome dataset NURSA Protein-Protein Interactions
Description: proteasome (prosome, macropain) subunit, beta type, 5. The proteasome is a multicatalytic proteinase complex with a highly ordered ring-shaped 20S core structure. The core structure is composed of 4 rings of 28 non-identical subunits; 2 rings are composed of 7 alpha subunits and 2 rings are composed of 7 beta subunits. Proteasomes are distributed throughout eukaryotic cells at a high concentration and cleave peptides in an ATP/ubiquitin-dependent process in a non-lysosomal pathway. An essential function of a modified proteasome, the immunoproteasome, is the processing of class I MHC peptides. This gene encodes a member of the proteasome B-type family, also known as the T1B family, that is a 20S core beta subunit in the proteasome. This catalytic subunit is not present in the immunoproteasome and is replaced by catalytic subunit 3i (proteasome beta 8 subunit). Multiple transcript variants encoding different isoforms have been found for this gene. [provided by RefSeq, Jan 2009] (NCBI Entrez Gene Database, 5693)
Link: http://www.ncbi.nlm.nih.gov/gene/5693
Set type: interacting protein
Association: protein-protein associations by co-occurrence of proteins in complexes recovered using IP-MS
Measurement: protein complex by immuno-precipitation followed by mass spectrometry

Genes (1):
PSMB1
